Organism: Homo sapiens
Source: miEAA, NPInter mature

microRNAs (54):
hsa-miR-612 hsa-miR-652-3p hsa-miR-22-3p hsa-miR-4289 hsa-miR-3194-3p hsa-miR-3192-5p hsa-miR-326 hsa-miR-4282 hsa-miR-186-3p hsa-miR-3179 hsa-miR-4446-3p hsa-miR-374a-3p hsa-miR-3118 hsa-miR-330-3p hsa-miR-671-3p hsa-miR-452-3p hsa-miR-3160-3p hsa-miR-150-3p hsa-miR-2054 hsa-miR-744-3p hsa-miR-513a-3p hsa-miR-223-3p hsa-miR-185-3p hsa-miR-576-3p hsa-miR-134-5p
hsa-miR-374b-3p hsa-miR-3667-3p hsa-miR-216a-3p hsa-miR-599 hsa-miR-581 hsa-miR-3157-5p hsa-miR-299-3p hsa-miR-323b-3p hsa-miR-4263 hsa-miR-939-3p hsa-miR-4436b-3p hsa-miR-1233-5p hsa-miR-6507-3p hsa-miR-3163 hsa-miR-3152-3p hsa-miR-3197 hsa-miR-5002-5p hsa-miR-3200-5p hsa-miR-3132 hsa-miR-1202 hsa-miR-29b-1-5p hsa-miR-31-5p hsa-miR-4691-5p hsa-miR-30b-3p hsa-miR-939-5p
hsa-miR-4298 hsa-miR-1285-3p hsa-miR-4306 hsa-miR-18a-3p

microRNA set: POLDIP2
